Organism: Homo sapiens
Source: miEAA, miRBase Pubmed precursor

microRNAs (14):
- hsa-mir-520b
- hsa-mir-1912
- hsa-mir-519a-2
- hsa-mir-498
- hsa-mir-520e
- hsa-mir-10523
- hsa-mir-526a-1
- hsa-mir-10522
- hsa-mir-10526
- hsa-mir-549a
- hsa-mir-10524
- hsa-mir-9983
- hsa-mir-10527
- hsa-mir-10525

microRNA set: 25822230
